Relations of Homo sapiens AKT1S1 in curated interaction databases, through Pathway Commons

AKT1S1 interacts with AKT1 (BioGRID/HPRD) [PMID 12524439, 17386266, 24462114, 34941261]; AKT2 (HPRD) [PMID 12524439]; AR (BIND) [PMID 16137620]; ATF2 (BIND) [PMID 15546613]; BLVRA (BIND) [PMID 16137620]; CARM1 (BIND) [PMID 16137620]; CBY1 (IntAct/BioGRID) [PMID 27173435]; CDC6 (BIND) [PMID 16109380]; CFTR (IntAct) [PMID 36012204]; CLDN11 (BIND) [PMID 15924147]; CREBBP (BIND) [PMID 15829968]; CSNK2A2 (BioGRID) [PMID 35271311]; CTNNB1 (BIND) [PMID 15829968]; E2F4 (BIND) [PMID 11799067, 15525513, 15782160]; EIF6 (BioGRID/HPRD) [PMID 16169070]; EP300 (BIND) [PMID 16137620]; ESR2 (BioGRID) [PMID 29509190]; FAM114A1 (BioGRID) [PMID 22863883]; FZR1 (BioGRID) [PMID 28205554]; HMGA1 (BIND) [PMID 15924147]; HSPA1A (BioGRID) [PMID 33961781]; HSPA1B (BioGRID) [PMID 33961781]; HSPA7 (BioGRID) [PMID 33961781]; ITGB3BP (IntAct) [PMID 16169070]; JUN (BIND) [PMID 15546613].
AKT1S1 interacts with KAT5 (BIND) [PMID 15829968]; MARK3 (BioGRID) [PMID 29089450]; MBD3 (BIND) [PMID 14633992]; MCM5 (BIND) [PMID 16109380]; MECP2 (BIND) [PMID 14633992]; MED1 (BIND) [PMID 16137620]; MTOR (IntAct/BioGRID/HPRD) [PMID 17277771, 17386266, 18030348, 18570873, 19114562, 19446321 and 2 more]; NCOA1 (BIND) [PMID 16137620]; NCOA2 (BIND) [PMID 16137620]; NCOA3 (BIND) [PMID 16137620]; ORC1 (BIND) [PMID 16109380]; ORC2 (BIND) [PMID 15910003, 16109380]; ORC4 (BIND) [PMID 16109380]; POLR2A (BIND) [PMID 15899964]; PPP2CA (BioGRID) [PMID 33230243]; RAB3IP (IntAct/BioGRID) [PMID 27173435]; RBL2 (BIND) [PMID 15525513]; RIGI (BioGRID) [PMID 32513696]; RPS6KA5 (IntAct/BioGRID) [PMID 21900206]; RPTOR (IntAct/BioGRID) [PMID 17277771, 17386266, 18030348, 18570873, 19446321, 20169205 and 5 more]; RUVBL1 (BIND) [PMID 15829968]; SERPINB13 (BIND) [PMID 15829968]; SGK1 (BioGRID) [PMID 18570873]; SNRPC (BioGRID) [PMID 35271311]; SP1 (BIND) [PMID 15838506].
AKT1S1 interacts with SQSTM1 (BioGRID) [PMID 21981924]; TAF1 (BIND) [PMID 15899964, 15988478]; TBP (BIND) [PMID 16137620]; TCEA2 (IntAct/BioGRID/HPRD) [PMID 16169070]; TP53 (BIND) [PMID 16009130]; TP73 (BIND) [PMID 15893728]; TRIM14 (BioGRID) [PMID 29053956]; TRIM25 (BioGRID) [PMID 29117863]; TULP3 (BioGRID) [PMID 33187986, 33961781]; XPO1 (BioGRID) [PMID 26673895]; XRCC5 (BIND) [PMID 15910003]; YWHAB (IntAct/BioGRID) [PMID 18372248, 24255178, 28514442, 33961781, 36931259]; YWHAE (BioGRID) [PMID 35271311]; YWHAG (IntAct/BioGRID/HPRD) [PMID 15324660, 28205554, 28514442, 33961781, 35271311, 36931259]; YWHAH (IntAct/BioGRID) [PMID 12524439, 17979178, 28514442, 33961781, 35271311, 36931259]; YWHAQ (IntAct/BioGRID) [PMID 15161933, 23444366, 28514442, 33961781]; YWHAZ (IntAct/BioGRID) [PMID 15161933, 17277771, 35271311].